Organism: Homo sapiens
Source: ChEA3 tissue library, lymphatic
Content: genes co-expressed with the factor in samples of this tissue

Co-expressed genes (300):
ZBTB41, LRBA, BDP1, SLC30A4, AC003989.3, NETO1, OR11J2P, RP11-500K19.2, RPS26P5, BARD1, RP11-393K19.1, OR11J5P, RP11-512G4.1, TBL1XR1, CTC-830E23.1, PPP3CA, RP11-1081M5.3, KLHL1, SDHDP1, GTF2H2, AC003989.4, NCAM2, EEF1B2P8, TTC6, UGT2B17,
HTR2C, RP11-810K23.10, AKAP8P1, LUZP2, HOXB13, FOLH1, STXBP5L, RP11-521A24.1, THAP12P4, MME, RP11-810K23.9, EFL1P2, PRAC1, MANEA, STEAP2, AR, BCAP31P1, RBMY2YP, USP9Y, PPFIA2, OCLN, RP11-64C12.7, RP11-744O11.2, VDAC2P1, CFAP69,
RP11-12N13.2, SNRNP48, SACK1A, MTND4P17, RP11-478B11.2, AC142525.1, RANBP3L, OPRK1, EPHA6, FBXL17, PRKD1, RP11-678B3.1, LMBRD2, RP11-678L1.1, OR51A9P, GRK1, RNF224, RELCH, PMS2, CARS1P2, NAALADL2, GAGE12J, CPNE3, MAGEA2, RP11-241F15.3,
ADAM2, TMEM144, RP3-431C21.1, ZNF678, RP11-747E23.1, RP11-476J6.1, CDK4P1, CSMD1, MARK2P15, KDM6A, ARHGEF26, OFD1P5Y, LTN1, RP11-419C19.3, SLITRK3, LRRC31, RP11-846F4.10, RP11-429A20.2, ZNF519P3, OR7E91P, ZSCAN23, HNRNPA1P73, DMXL1, AIDA, RP11-433A19.2,
NF1P1, NF1P2, OR13K1P, MTND3P7, ZNF248, ANK3, DENND1B, BSNDP2, SI, SNX13, DSEL, UBE3A, GPRIN2, RP11-1J11.1, ZBBX, RP11-554D14.3, TMEFF2, HMGN2P46, RP11-10G15.4, RP11-498E11.2, AC133551.1, TP53TG3F, OR1AA1P, CNTNAP4, MTCO3P38,
RLN1, POT1, GAGE1, RP3-405J10.5, SVIP, UFL1, RP5-1046G13.2, NF1P9, RP11-1264N5.1, VCY, VCY1B, DDC, ZNF286A, MRPL42, MTCO1P29, GPATCH2, PEG3, CSAG4, LDHAL6EP, LRRC58, RP11-745H7.1, CEP295, MAGEA3, ADGRG6, OR7E96P,
PATE3, LENEP, NBEAP1, FOXA1, RP11-241F15.10, GAGE12F, GAGE12G, CDC42EP3P1, SCRN3, LRRN1, RBBP8NL, GTF2H2C, DNAAF11P1, ZNF610, DEUP1, RP11-20I6.1, RP11-419C19.1, RAB19, NIPSNAP3A, AC002542.2, POTEC, CSAG1, DEFB126, RP11-928F19.3, SNX18P12,
ZNF644, MTCO3P2, RLN2, PURA, ELMOD2, IL1RAPL1, ZNF542P, SERF1A, RBMY2WP, AC124312.1, RP11-137L10.5, RP11-174F8.1, IGHV1OR15-6, GSTCD, ZNF519P2, RP11-497H16.8, HMGN1P12, ZNF84, PRKACB, RP11-12D24.6, MAGEA6, RP11-548K12.3, OR8D1, VTA1P2, ARB2A,
NPEPPS, RP11-815I9.5, RP11-195E2.1, DSC2, ZNF33BP1, FAM135A, AVL9, MAGEA12, RP11-1236K1.8, RP11-241F15.1, OR8B6P, RP11-268G12.2, RP4-718P11.1, RP11-713P14.1, SCAND3P1, TFAMP1, PAGE1, GTF2H2B, AC140725.8, CTC-461H2.2, GCNT1, RP11-299A16.1, RAB6C, PTGFR, GPR158,
RP11-529P9.1, STEAP1, ANKRD20A8P, OR52E7P, BRWD1, GUSBP9, ZNF29P, RP11-1267H10.1, SLC33A1, BBS10, HOXC13, BNIP3P8, GTF2IP3, DTD2, FAN1, OR8D2, GDPD1, RP1-27C22.1, KBTBD7, USP54, GULP1, ZNF480, PCDH11Y, GARIN6, CTBP2P1,
BNIP3P39, RP11-32B5.2, ST13P2, RP11-89C3.2, NXNL2, TMEM184C, AP1M2, OR13C5, CH17-38B12.4, RP11-28O3.1, RP11-255H23.5, IL38, DBT, POTEI, ZNF320, MYADML2, RPL18P13, AC009237.2, SLX4IP, ZNF254, SLC35A5, CFAP276, RP11-450H5.4, PPIP5K2, ATP5MKP1,
RP1-39G22.4, ERBIN, RP11-40A7.2, MMP16, SOCS4, NLGN1, ZNF736, HLA-Z, MTCO3P39, ZNF197, THOC2, TOGARAM1, CDK19, ERI2, AMELX, RP11-629O19.1, PHKB, USP24P1, PSD3, ATP2B1, RP11-673D15.7, CIPC, TNFRSF19, RP11-296O14.2, CTC-535M15.1

Transcription factor: ZNF680 (zinc finger protein 680)
